Organism: Candida dubliniensis CD36
Source: Gene Ontology annotations
Aspect: molecular function
Evidence codes: IEA electronic annotation

Genes annotated directly (3):
- HHT2 (histone): enables, IEA
- HHT21 (Hht21p): enables, IEA
- HTA1 (Hta1p): enables, IEA

Further genes annotated to more specific terms (1):
BLM3

GO term: chromatin-protein adaptor activity
An adaptor activity that brings together a protein and a region of the chromatin, such as a nucleosome, to establish or maintain the chromatin localization of the protein, or the complex to which it belongs.
Identifier: GO:0140463
Synonyms: chromatin adaptor; chromatin adaptor activity; chromatin receptor; chromatin-protein adaptor; protein-chromatin adaptor activity
Parent terms: is a protein-macromolecule adaptor activity
Child terms with annotated genes: histone reader activity (1)
